# lysosomal membrane organization

Organism: Homo sapiens
Source: Harmonizome dataset GO Biological Process Annotations 2025
Set type: biological process
Association: gene-biological process associations from curated gene annotations
Measurement: association by literature curation

A process that is carried out at the cellular level which results in the assembly, arrangement of constituent parts, or disassembly of a lysosomal membrane. A lysosomal membrane is the lipid bilayer surrounding the lysosome and separating its contents from the cell cytoplasm. (Gene Ontology, GO_0097212)

Genes (13):
CHMP2A, CHMP1A, CHMP6, CHMP4C, CHMP4B, CHMP2B, CHMP5, ATP10B, RUFY4, CHMP1B, RNF103-CHMP3, LAPTM4B, CHMP7

Link: http://amigo.geneontology.org/amigo/term/GO:0097212
